CDK5R1 (Homo sapiens): relations recorded in MSigDB transcription factor motif sets

CDK5R1 has its expression controlled by ARNT [PMID 8090221, 8090222, 8846918, 9343422, 9822744, 23172225 and 1 more]; ATF4; GTF3A; HNF1A; HNF4A; HSF2; LEF1; MAX; MYC; PITX2; REST; SP1.